# resistance to chemicals: decreased (verrucarin)

Organism: Candida albicans SC5314
Source: Candida Genome Database phenotype annotations

Genes whose perturbation gives this phenotype (5):
- TIF11 (Tif11p): null, heterozygous diploid, competitive growth PMID:17604452
- RPG1A (translation initiation factor eIF3 subunit a): null, heterozygous diploid, competitive growth PMID:17604452
- NIP1 (translation initiation factor eIF3 subunit c): null, heterozygous diploid, competitive growth PMID:17604452
- PRT1 (translation initiation factor eIF3 subunit b): null, heterozygous diploid, competitive growth PMID:17604452
- TIF34 (translation initiation factor eIF3 subunit i): null, heterozygous diploid, competitive growth PMID:17604452

Parent terms: is a resistance to chemicals: decreased
